microRNA set: TUSC1
Species: Homo sapiens
Database: miEAA, miRTarBase mature

microRNAs (5):
hsa-miR-181a-5p, hsa-miR-3148, hsa-miR-3529-3p, hsa-miR-4668-5p, hsa-miR-4700-3p
